medium-chain fatty acyl-CoA dehydrogenase activity
Escherichia coli K-12, Gene Ontology annotations

Catalysis of the reaction: a medium-chain 2,3-saturated fatty acyl-CoA + H+ + oxidized [electron-transfer flavoprotein] = a medium-chain trans-(2E)-enoyl-CoA + reduced [electron-transfer flavoprotein]. A medium-chain fatty acid has an aliphatic tail containing 6 to 12 carbons.

Identifier: GO:0070991
Synonyms: MCAD activity
Parent terms: is a acyl-CoA dehydrogenase activity
Aspect: molecular function
Evidence codes: IEA electronic annotation

Genes annotated directly (1):
- fadE (acyl-CoA dehydrogenase): enables, IEA
